Disease: hereditary breast ovarian cancer syndrome
Species: Drosophila melanogaster
Database: Alliance of Genome Resources disease annotations
Description: A syndrome characterized by the higher than normal tendency associated with BRCA1 and BRCA2 to develop breast and ovarian cancers in genetically related families.
Identifier: DOID:5683
Synonyms: BRCA1- and BRCA2-associated hereditary breast and ovarian cancer; breast and/or ovarian cancer; breast and ovarian cancer syndrome; BROVCA1; BROVCA2; BROVCA3
Parent terms: is a autosomal dominant disease; is a breast cancer; is a ovarian cancer; is a Hereditary Neoplastic Syndromes
Evidence codes: IEA electronic annotation

Associated genes (2):
- spn-D (spindle D): implicated via orthology, IEA based on RAD51C (Hsa)
- Rad51D (Rad51 recombinase D): implicated via orthology, IEA based on RAD51D (Hsa)
